Organism: Candida tropicalis MYA-3404
Source: Gene Ontology annotations
Aspect: molecular function
Evidence codes: IEA electronic annotation

Genes annotated directly (1):
- THI6: enables, IEA

GO term: hydroxyethylthiazole kinase activity
Catalysis of the reaction: 5-(2-hydroxyethyl)-4-methylthiazole + ATP = 4-methyl-5-(2-phosphoethyl)-thiazole + ADP + 2 H+.
Identifier: GO:0004417
Parent terms: is a kinase activity; is a phosphotransferase activity, alcohol group as acceptor
